Organism: Homo sapiens
Source: Enrichr library Rummagene signatures
Set type: gene sets mined from supplementary tables of open-access papers
Resource: https://rummagene.com/

Labelled down (222):
KNTC1, SAT1, FCRL3, ARHGAP25, TK1, GPR174, PRKCB, MEA1, TPR, RGS1, ASF1B, ZBTB32, RINL, TRIM59, CCNB2, DGUOK, RNF220, SEMA4D, ERH, BCL2A1, SDF2, RAD51, DHFR2, NINJ2, CARMIL1,
PCLAF, PDIK1L, RFC3, TUG1, CD40, STRADB, NOG, CCNA2, DCXR, MSRB1, SFI1, MAGEH1, PRDX6, GATAD1, ZNF827, SELL, NEK10, CD79A, GPR155, MRPL13, RIC3, OARD1, CASP6, ATAD2, ANKRD55,
TBC1D4, RHOH, MNDA, C1QTNF6, MMAB, PELI1, NDFIP2, PPIE, DGCR6L, ARID5B, GAL3ST4, MKI67, TNFRSF10A, RASA2, SAP25, HMGN2, FCER1G, TM7SF2, BEX3, IL6ST, HMGB2, LGALS3BP, RBM38, CADM1, CNTD1,
RGS10, IL21R, HMGN1, PIK3IP1, SPINT2, FCRL5, TRPS1, GRAPL, IFT43, TOP2A, HDDC2, TNFRSF10B, CCDC141, EPB41L5, ACP5, EDAR, CNKSR2, TNFRSF10C, NDUFAF1, SLC8B1, PECAM1, ATP6V0E2, DCTN6, MRPL50, CD38,
CDCA7L, SARDH, COMMD9, ICA1, FAM117B, PARVG, PRKAR1B, TIGIT, TENM1, RIN3, LIMD2, CCR7, KIAA2013, MYO15B, CD27, PHLDB3, STAMBPL1, OCIAD2, HIP1R, DCHS1, GRAP, CXCR3, SUSD3, GIMAP7, KRT72,
ZWINT, AFF4, SLC17A9, LGALS9C, TMEM106C, PLEKHA8, CDKN3, CRTAM, CNIH1, CYB561D2, DNAH17, NR4A2, DHFR, TOE1, TAFA2, GXYLT1, STMN1, KLF2, KLHDC1, P2RY10, PITPNM2, MED7, RRM2, ARHGAP32, SSTR3,
SERPINB6, DNAJC4, HRH2, PIGC, PRKD3, ISG20, SIRAL2, OTULINL, RAB24, EPHX2, CHD3, LEF1, TRPT1, MRPS6, ZFP91, PYHIN1, AKR1B1, FOXP1, IGF1R, OXNAD1, DHRS3, ACTN1, MTERF4, LMBR1L, NUAK2,
MPHOSPH6, CHML, TECR, CD7, PASK, TTN, FOXP3, DCTN3, TXK, SULT1B1, GPA33, CRB3, HVCN1, BNIP3L, STX8, NET1, ENGASE, LGALS9, PLXDC1, GYPC, CCS, XXYLT1, TAPT1, DGCR6, LGALS9B,
LRIG1, CXCR5, CASP8AP2, SLC12A6, SOX4, SESN3, TNFSF11, MPI, ID3, PLEKHA8P1, BRPF3, GRIK1, DPH5, NDUFAF5, LDLRAP1, TFB1M, MYL6B, TNFRSF10D, PUS10, FCMR, GRK5, TYMS

Set: PMC7966680-mmc2.xlsx-Th17 Signature-Down
Study: PMC7966680
